Relations of Homo sapiens COPS7A in MSigDB transcription factor motif sets, through Pathway Commons

COPS7A has its expression controlled by ARNT; ELK1; ESRRA; HMGA1; MAZ; MYC; MYCN; VSX1.